# beta-3 adrenergic receptor binding

Organism: Bos taurus
Source: Gene Ontology annotations
Aspect: molecular function
Evidence codes: IEA electronic annotation

Binding to a beta-3 adrenergic receptor.

Genes annotated directly (1):
- ARRDC3 (arrestin domain containing 3): enables, IEA

Identifier: GO:0031699
Parent terms: is a adrenergic receptor binding
